GO term: chromatoid body
Species: Xenopus tropicalis
Database: Gene Ontology annotations
Description: A ribonucleoprotein complex found in the cytoplasm of male germ cells, composed of exceedingly thin filaments that are consolidated into a compact mass or into dense strands of varying thickness that branch to form an irregular network. Contains mRNAs, miRNAs, and protein components involved in miRNA processing (such as Argonaute proteins and the endonuclease Dicer) and in RNA decay (such as the decapping enzyme DCP1a and GW182).
Identifier: GO:0033391
Parent terms: is a cytoplasmic ribonucleoprotein granule
Aspect: cellular component
Evidence codes: ISS sequence or structural similarity

Genes annotated directly (1):
- tdrd5 (tudor domain containing 5): located in, ISS
